Organism: Homo sapiens
Source: Rat Genome Database disease ontology annotations
Evidence codes: IAGP association of genotype and phenotype

Genes annotated directly (1):
- FGF10 (fibroblast growth factor 10): IAGP from ClinVar; IAGP from OMIM; IAGP from ClinVar PMID:25741868

Disease: lacrimoauriculodentodigital syndrome 3
A LADD syndrome that is characterized by aplasia, atresia or hypoplasia of the lacrimal and salivary systems, cup-shaped ears, hearing loss, and dental and digital anomalies and that has material basis in heterozygous mutation in the FGF10 gene on chromosome 5p12.
Identifier: DOID:0081372
Synonyms: Lacrimo-auriculo-dento-digital syndrome 3; LADD3; LADD Syndrome 3
Parent terms: is a autosomal dominant disease; is a LADD syndrome
